Body Weight Changes
Homo sapiens, Rat Genome Database disease ontology annotations

A clinical manifestation consisting of alterations in an individual's weight from his or her norm.

Identifier: DOID:9003287
Synonyms: Body Weight Change
Parent terms: is a Body Weight
Child terms with annotated genes: Weight Loss (112); Weight Gain (123)
Evidence codes: ISO sequence orthology

Genes annotated directly (1):
- LEP (leptin): ISO PMID:21328617

Further genes annotated to more specific terms (221):
AAAS, ABCA4, ABCG1, ABCG5, ACADM, ACE, ACE2, ADGRV1, ADIPOQ, ADORA2A, AHR, AKR1C2, ALPK1, ANXA2, ANXA5, APBB2, APC, APP, ARHGEF12, ASIP, ATG5, ATG7, ATP13A2, ATP2A1, ATP2A2,
ATP7B, ATP8B1, AZGP1, BARD1, BCAT1, CALM1, CAV1, CAVIN1, CD14, CD27, CD36, CDH6, CEBPB, CLIC4, CLN6, CNR1, CNR2, COL2A1, COPG2, COQ7, CPE, CREBBP, CRH, CSF2, CTLA4,
CTSD, CXCL8, CYP2D6, DARS2, DDO, DDX42, DNAH11, DRD2, DYNC1LI2, EP300, EPO, EZH2, F8, FBLN2, FBN1, FBXO21, FEZ2, FGF1, FGGY, FST, FSTL1, FTO, GALT, GDF15, GH1,
GHRL, GNB3, GNRH1, GPR55, GRB14, GSN, HCRT, HDAC3, HDHD2, HNF4A, HTR2C, HYCC2, IDO1, IFNA2, IGF1, IGF2BP1, IGFBP5, IL10, IL1B, IL1RN, IL2RA, IL4, IL6, IL7, INS,
INS-IGF2, INSIG2, IPO11, IQGAP1, JAK2, KCNMA1, KCNMB1, LARGE1, LBP, LEPR, LIF, LPGAT1, LPIN1, LRRK2, LTA, LTF, MAP3K7, MAP4, MAPRE1, MAPT, MASP2, MC4R, ME1, MEFV, MEST,
METRNL, MGME1, MIR21, MMP12, MMP2, MPRIP, MRTFA, MSTN, MT1X, MYCBP2, MYD88, MYO10, MYO1B, NALCN, NDC1, NDUFB9, NEK7, NFASC, NFE2L2, NID1, NPPC, NPR3, NPY, NSD1, NUS1,
OSBPL8, OTUD7B, OXT, PALLD, PALM2AKAP2, PARL, PCYOX1, PDX1, PIGA, PIK3CA, POMC, PPARA, PPARD, PRKD3, PRPS1, PSEN1, PTGS2, PTHLH, PYCARD, RAMP2, RFNG, RPL28, RPS28, RPS8, RYK,
RYR1, SCD, SCNN1G, SEPSECS, SERPINB6, SESTD1, SETBP1, SIPA1L1, SIRT1, SIRT4, SLC25A4, SLC45A2, SLC6A3, SLU7, SNCA, SOD1, SORBS2, SPARC, SPG7, SPTBN1, SRI, STIM2, STS, TACR1, TAF1,
TBCE, TERT, TES, TFAM, TGFB1, TLR3, TLR4, TNF, TNFRSF1A, TPM4, TRIO, TSC22D3, TSEN2, TYMP, VDR, VIM, VPS13D, YTHDC1, ZDHHC2, ZFP36, ZWILCH
